Organism: Homo sapiens
Source: miEAA, NPInter mature

microRNAs (154):
hsa-miR-5688, hsa-miR-3139, hsa-miR-106b-3p, hsa-miR-6835-3p, hsa-miR-202-3p, hsa-miR-96-5p, hsa-miR-542-3p, hsa-miR-3666, hsa-miR-377-3p, hsa-miR-519d-3p, hsa-miR-892c-3p, hsa-miR-409-5p, hsa-miR-5590-3p, hsa-miR-154-3p, hsa-miR-876-5p, hsa-miR-501-3p, hsa-miR-219a-5p, hsa-miR-186-3p, hsa-miR-130a-3p, hsa-miR-100-5p, hsa-miR-20b-3p, hsa-miR-3681-3p, hsa-miR-506-3p, hsa-miR-378c, hsa-miR-15b-5p,
hsa-miR-582-3p, hsa-miR-615-3p, hsa-miR-216a-3p, hsa-miR-372-3p, hsa-miR-205-5p, hsa-miR-7153-5p, hsa-miR-670-5p, hsa-miR-30e-3p, hsa-miR-300, hsa-miR-452-3p, hsa-miR-195-3p, hsa-miR-151a-3p, hsa-miR-502-5p, hsa-miR-224-5p, hsa-miR-129-2-3p, hsa-miR-33a-3p, hsa-miR-4735-5p, hsa-miR-33b-3p, hsa-miR-655-3p, hsa-miR-378a-5p, hsa-miR-379-3p, hsa-miR-1306-3p, hsa-miR-422a, hsa-miR-18a-3p, hsa-miR-214-5p,
hsa-miR-4319, hsa-miR-378d, hsa-miR-16-1-3p, hsa-miR-760, hsa-miR-503-3p, hsa-miR-140-3p, hsa-miR-374c-5p, hsa-miR-520a-5p, hsa-miR-410-3p, hsa-miR-708-3p, hsa-miR-302b-3p, hsa-miR-144-3p, hsa-miR-135b-5p, hsa-miR-6866-3p, hsa-miR-378f, hsa-miR-199b-5p, hsa-miR-497-3p, hsa-miR-182-3p, hsa-miR-223-3p, hsa-miR-744-3p, hsa-miR-218-1-3p, hsa-miR-424-5p, hsa-miR-495-3p, hsa-miR-323a-3p, hsa-miR-543,
hsa-miR-302a-3p, hsa-miR-320c, hsa-miR-384, hsa-miR-30b-3p, hsa-miR-382-5p, hsa-miR-539-3p, hsa-miR-3129-5p, hsa-miR-320d, hsa-miR-143-3p, hsa-miR-130b-3p, hsa-miR-221-3p, hsa-miR-370-3p, hsa-miR-526b-3p, hsa-miR-301b-3p, hsa-miR-454-3p, hsa-miR-335-3p, hsa-miR-217-5p, hsa-miR-193b-3p, hsa-miR-378b, hsa-miR-25-3p, hsa-miR-4429, hsa-miR-362-5p, hsa-miR-3184-3p, hsa-miR-302e, hsa-miR-129-5p,
hsa-miR-301a-3p, hsa-miR-520e-3p, hsa-miR-373-3p, hsa-miR-331-3p, hsa-miR-136-3p, hsa-miR-1271-3p, hsa-miR-520d-5p, hsa-miR-196b-3p, hsa-miR-22-3p, hsa-miR-125b-5p, hsa-miR-1251-5p, hsa-miR-532-3p, hsa-miR-520c-3p, hsa-miR-6088, hsa-miR-423-5p, hsa-miR-4676-3p, hsa-miR-877-3p, hsa-miR-211-3p, hsa-miR-378i, hsa-miR-4295, hsa-miR-296-3p, hsa-miR-30d-3p, hsa-miR-125a-3p, hsa-miR-493-5p, hsa-miR-3529-5p,
hsa-miR-520b-3p, hsa-miR-329-3p, hsa-miR-378e, hsa-miR-93-3p, hsa-miR-652-3p, hsa-miR-6884-5p, hsa-miR-381-3p, hsa-miR-485-3p, hsa-miR-7-2-3p, hsa-miR-6893-3p, hsa-miR-204-3p, hsa-miR-346, hsa-miR-199a-5p, hsa-miR-212-5p, hsa-miR-18b-5p, hsa-miR-320b, hsa-miR-487a-3p, hsa-miR-494-3p, hsa-miR-1249-3p, hsa-miR-340-5p, hsa-miR-142-3p, hsa-miR-155-3p, hsa-miR-455-3p, hsa-miR-338-3p, hsa-miR-28-3p,
hsa-miR-4770, hsa-miR-302d-3p, hsa-miR-378h, hsa-miR-106a-3p

microRNA set: LINC00657
